Organism: Homo sapiens
Source: miEAA, miRTarBase mature

microRNAs (14):
- hsa-miR-6740-5p
- hsa-miR-328-3p
- hsa-miR-4726-3p
- hsa-miR-29b-2-5p
- hsa-miR-92a-3p
- hsa-miR-3136-3p
- hsa-miR-659-3p
- hsa-miR-6831-5p
- hsa-miR-4650-3p
- hsa-miR-7155-3p
- hsa-miR-3927-3p
- hsa-miR-573
- hsa-miR-4795-5p
- hsa-miR-3616-5p

microRNA set: DYNLL1
